ZNF451
Homo sapiens, Harmonizome dataset Pathway Commons Protein-Protein Interactions

zinc finger protein 451.  (NCBI Entrez Gene Database, 26036)

Link: http://www.ncbi.nlm.nih.gov/gene/26036
Set type: interacting protein
Association: protein-protein associations from low-throughput or high-throughput protein-protein interaction data
Measurement: association by data aggregation

Genes (28):
- SUMO2 (small ubiquitin like modifier 2)
- KDM1A (lysine demethylase 1A)
- PALS1 (protein associated with LIN7 1, MAGUK p55 family member)
- HTT (huntingtin)
- PRMT8 (protein arginine methyltransferase 8)
- SNIP1 (Smad nuclear interacting protein 1)
- SUV39H1 (SUV39H1 histone lysine methyltransferase)
- CDC5L (cell division cycle 5 like)
- RAP1GDS1 (Rap1 GTPase-GDP dissociation stimulator 1)
- PCBD1 (pterin-4 alpha-carbinolamine dehydratase 1)
- PRMT1 (protein arginine methyltransferase 1)
- RNF40 (ring finger protein 40)
- FXR2 (FMR1 autosomal homolog 2)
- CREB1 (cAMP responsive element binding protein 1)
- SUMO1 (small ubiquitin like modifier 1)
- TOP2B (DNA topoisomerase II beta)
- PRPF40A (pre-mRNA processing factor 40A)
- TOP2A (DNA topoisomerase II alpha)
- LZTR1 (leucine zipper like post translational regulator 1)
- AR (androgen receptor)
- ITPR1 (inositol 1,4,5-trisphosphate receptor type 1)
- CALCOCO2 (calcium binding and coiled-coil domain 2)
- CDCA4 (cell division cycle associated 4)
- UBE2I (ubiquitin conjugating enzyme E2 I)
- UBC (ubiquitin C)
- SIRAL2 (SIR2 antiphage like 2)
- JMJD6 (jumonji domain containing 6, arginine demethylase and lysine hydroxylase)
- HNF4A (hepatocyte nuclear factor 4 alpha)
